Organism: Homo sapiens
Source: Harmonizome dataset DGIdb Drug Targets 2026
Set type: drug
Association: protein-drug associations by data aggregation and curation
Measurement: association by data aggregation

Genes (51):
- MAP2 (microtubule associated protein 2)
- SRI (sorcin)
- TUBA3D (tubulin alpha 3d)
- SCD (stearoyl-CoA desaturase)
- TAS2R4 (taste 2 receptor member 4)
- IL18 (interleukin 18)
- TUBB (tubulin beta class I)
- TUBB4A (tubulin beta 4A class IVa)
- TUBB3 (tubulin beta 3 class III)
- TUBB6 (tubulin beta 6 class V)
- TUBA3E (tubulin alpha 3e)
- TUBA3C (tubulin alpha 3c)
- TUBB8 (tubulin beta 8 class VIII)
- TUBA1B (tubulin alpha 1b)
- TUBA4A (tubulin alpha 4a)
- ITGB2 (integrin subunit beta 2)
- TUBB2B (tubulin beta 2B class IIb)
- TUBA1C (tubulin alpha 1c)
- TUBA1A (tubulin alpha 1a)
- TUBB4B (tubulin beta 4B class IVb)
- TUBB2A (tubulin beta 2A class IIa)
- TUBB1 (tubulin beta 1 class VI)
- NTF3 (neurotrophin 3)
- GFAP (glial fibrillary acidic protein)
- TAS2R46 (taste 2 receptor member 46)
- ANPEP (alanyl aminopeptidase, membrane)
- TUB (TUB bipartite transcription factor)
- RARA (retinoic acid receptor alpha)
- GLRA2 (glycine receptor alpha 2)
- NRG1 (neuregulin 1)
- CYP2B6 (cytochrome P450 family 2 subfamily B member 6)
- GLRA1 (glycine receptor alpha 1)
- CREBBP (CREB binding lysine acetyltransferase)
- SLC2A4 (solute carrier family 2 member 4)
- JUN (Jun proto-oncogene, AP-1 transcription factor subunit)
- BDNF (brain derived neurotrophic factor)
- BRD4 (bromodomain containing 4)
- PAX8 (paired box 8)
- ABCB1 (ATP binding cassette subfamily B member 1)
- CXCL8 (C-X-C motif chemokine ligand 8)
- PIK3CG (phosphatidylinositol-4,5-bisphosphate 3-kinase catalytic subunit gamma)
- RORC (RAR related orphan receptor C)
- CYP2D6 (cytochrome P450 family 2 subfamily D member 6 (gene/pseudogene))
- CYP2C9 (cytochrome P450 family 2 subfamily C member 9)
- CYP2C19 (cytochrome P450 family 2 subfamily C member 19)
- CYP1A2 (cytochrome P450 family 1 subfamily A member 2)
- ATAD5 (ATPase family AAA domain containing 5)
- CYP3A4 (cytochrome P450 family 3 subfamily A member 4)
- GMNN (geminin DNA replication inhibitor)
- NFE2L2 (NFE2 like bZIP transcription factor 2)
- AR (androgen receptor)

Gene set: COLCHICINE
An alkaloid that is a carbotricyclic compound comprising 5,6,7,9-tetrahydrobenzo[a]heptalene having four methoxy substituents at the 1-, 2-, 3- and 10-positions as well as an oxo group at the 9-position and an acetamido group at the 7-position. It has been isolated from the plants belonging to genus Colchicum. (Chemical Entities of Biological Interest Ontology, CHEBI_23359)
Link: https://dgidb.org/results?searchType=drug&searchTerms=COLCHICINE
